Organism: Homo sapiens
Source: Alliance of Genome Resources disease annotations
Evidence codes: IAGP association of genotype and phenotype; IDA direct assay; IEA electronic annotation; IEP expression pattern

Associated genes (20):
- ATF2 (activating transcription factor 2): marker, IEP PMID:16496165
- CREB1 (cAMP responsive element binding protein 1): marker, IEP PMID:16496165; IEP PMID:17548164
- FOS (Fos proto-oncogene, AP-1 transcription factor subunit): marker, IEP PMID:17548164
- HNMT (histamine N-methyltransferase): marker, IEP PMID:11880199
- MAP2K6 (mitogen-activated protein kinase kinase 6): implicated, IDA PMID:12392790
- MAPT (microtubule associated protein tau): implicated, IAGP | implicated via orthology, IEA based on tau (Dme)
- PSEN1 (presenilin 1): implicated, IAGP
- SNCA (synuclein alpha): marker, IEP PMID:12410393
- SNCB (synuclein beta): marker, IEP PMID:12410393
- TARDBP (TAR DNA binding protein): marker, IEP PMID:18091558
- TUBB (tubulin beta class I): implicated via orthology, IEA based on TUB2 (Sce)
- TUBB1 (tubulin beta 1 class VI): implicated via orthology, IEA based on TUB2 (Sce)
- TUBB2A (tubulin beta 2A class IIa): implicated via orthology, IEA based on TUB2 (Sce)
- TUBB2B (tubulin beta 2B class IIb): implicated via orthology, IEA based on TUB2 (Sce)
- TUBB3 (tubulin beta 3 class III): implicated via orthology, IEA based on TUB2 (Sce)
- TUBB4A (tubulin beta 4A class IVa): implicated via orthology, IEA based on TUB2 (Sce)
- TUBB4B (tubulin beta 4B class IVb): implicated via orthology, IEA based on TUB2 (Sce)
- TUBB6 (tubulin beta 6 class V): implicated via orthology, IEA based on TUB2 (Sce)
- TUBB8 (tubulin beta 8 class VIII): implicated via orthology, IEA based on TUB2 (Sce)
- TUBB8B (tubulin beta 8B): implicated via orthology, IEA based on TUB2 (Sce)

Disease: Pick's disease
A frontotemporal dementia that is characterized by a spectrum of neuropsychiatric symptoms ranging from those that affect the patient's personality to those that cause a decline in cognitive function.
Identifier: DOID:11870
Synonyms: circumscribed lobar atrophy of the brain; circumscribed lobar brain atrophy; dementia in Pick's disease; dementia with lobar atrophy and neuronal cytoplasmic inclusions; Lobar Atrophy (Brain); Lobar Atrophy Of Brain
Parent terms: is a frontotemporal dementia
